Liver-macrophage
Homo sapiens, Harmonizome dataset Tabula Sapiens Gene-Cell Associations

macrophage from liver associated with CL_0000235 (Tabula Sapiens)

Set type: cell type
Association: gene-cell type associations by differential expression of gene across cell types
Measurement: gene expression by RNA-seq

Genes (100):
- HLA-DRB5 (major histocompatibility complex, class II, DR beta 5)
- EREG (epiregulin)
- IL10 (interleukin 10)
- SERPINB9 (serpin family B member 9)
- INSIG1 (insulin induced gene 1)
- FPR3 (formyl peptide receptor 3)
- HBEGF (heparin binding EGF like growth factor)
- PHACTR1 (phosphatase and actin regulator 1)
- SH2B3 (SH2B adaptor protein 3)
- THBS1 (thrombospondin 1)
- CHMP1B (charged multivesicular body protein 1B)
- IFI30 (IFI30 lysosomal thiol reductase)
- FOSL2 (FOS like 2, AP-1 transcription factor subunit)
- ADGRE2 (adhesion G protein-coupled receptor E2)
- DNAH17 (dynein axonemal heavy chain 17)
- NLRP3 (NLR family pyrin domain containing 3)
- GZF1 (GDNF inducible zinc finger protein 1)
- NR4A2 (nuclear receptor subfamily 4 group A member 2)
- IL1B (interleukin 1 beta)
- SLC16A10 (solute carrier family 16 member 10)
- NR4A3 (nuclear receptor subfamily 4 group A member 3)
- HPSE (heparanase)
- SLC40A1 (solute carrier family 40 member 1)
- NAMPT (nicotinamide phosphoribosyltransferase)
- CCRL2 (C-C motif chemokine receptor like 2)
- TTYH3 (tweety family member 3)
- THBD (thrombomodulin)
- PFKFB3 (6-phosphofructo-2-kinase/fructose-2,6-biphosphatase 3)
- GNA13 (G protein subunit alpha 13)
- MXD1 (MAX dimerization protein 1)
- LGMN (legumain)
- HPS3 (HPS3 biogenesis of lysosomal organelles complex 2 subunit 1)
- TIMD4 (T cell immunoglobulin and mucin domain containing 4)
- RAB20 (RAB20, member RAS oncogene family)
- RNF149 (ring finger protein 149)
- SRGN (serglycin)
- SDC3 (syndecan 3)
- LITAF (lipopolysaccharide induced TNF factor)
- GPR183 (G protein-coupled receptor 183)
- CTSB (cathepsin B)
- SPDYA (speedy/RINGO cell cycle regulator family member A)
- ATP1B3 (ATPase Na+/K+ transporting subunit beta 3)
- SATB1 (SATB homeobox 1)
- OLR1 (oxidized low density lipoprotein receptor 1)
- MERTK (MER proto-oncogene, tyrosine kinase)
- C5AR1 (complement C5a receptor 1)
- ABCA1 (ATP binding cassette subfamily A member 1)
- IFNAR2 (interferon alpha and beta receptor subunit 2)
- ITGAX (integrin subunit alpha X)
- APBB3 (amyloid beta precursor protein binding family B member 3)
- TTYH2 (tweety family member 2)
- HLA-DRB1 (major histocompatibility complex, class II, DR beta 1)
- SLC43A2 (solute carrier family 43 member 2)
- BASP1 (brain abundant membrane attached signal protein 1)
- LILRB1 (leukocyte immunoglobulin like receptor B1)
- HIF1A (hypoxia inducible factor 1 subunit alpha)
- PAPSS2 (3'-phosphoadenosine 5'-phosphosulfate synthase 2)
- ETV3 (ETS variant transcription factor 3)
- ZNF331 (zinc finger protein 331)
- PTPRE (protein tyrosine phosphatase receptor type E)
- PPIF (peptidylprolyl isomerase F)
- PLSCR1 (phospholipid scramblase 1)
- SLC16A6 (solute carrier family 16 member 6)
- LFNG (LFNG O-fucosylpeptide 3-beta-N-acetylglucosaminyltransferase)
- MCOLN1 (mucolipin TRP cation channel 1)
- LIMS1 (LIM zinc finger domain containing 1)
- CD4 (CD4 molecule)
- AMPD2 (adenosine monophosphate deaminase 2)
- TNFRSF1B (TNF receptor superfamily member 1B)
- OTUD1 (OTU deubiquitinase 1)
- PLAUR (plasminogen activator, urokinase receptor)
- CXCL2 (C-X-C motif chemokine ligand 2)
- GPR35 (G protein-coupled receptor 35)
- TET2 (tet methylcytosine dioxygenase 2)
- MAP3K8 (mitogen-activated protein kinase kinase kinase 8)
- CASS4 (Cas scaffold protein family member 4)
- SMPDL3A (sphingomyelin phosphodiesterase acid like 3A)
- ICOSLG (inducible T cell costimulator ligand)
- VEGFA (vascular endothelial growth factor A)
- CYBB (cytochrome b-245 beta chain)
- CHST15 (carbohydrate sulfotransferase 15)
- PTGS2 (prostaglandin-endoperoxide synthase 2)
- STX11 (syntaxin 11)
- IL18BP (interleukin 18 binding protein)
- HFE (homeostatic iron regulator)
- HEATR3 (HEAT repeat containing 3)
- LACC1 (laccase domain multifunctional purine nucleosidase 1)
- TMEM26 (transmembrane protein 26)
- CNEP1R1 (CTD nuclear envelope phosphatase 1 regulatory subunit 1)
- FGL2 (fibrinogen like 2)
- TNFSF13B (TNF superfamily member 13b)
- IL10RA (interleukin 10 receptor subunit alpha)
- DMXL2 (Dmx like 2)
- CXCL3 (C-X-C motif chemokine ligand 3)
- SEMA6B (semaphorin 6B)
- C5AR2 (complement C5a receptor 2)
- GPR137B (G protein-coupled receptor 137B)
- G0S2 (G0/G1 switch 2)
- PTPRJ (protein tyrosine phosphatase receptor type J)
- SLC25A19 (solute carrier family 25 member 19)
